GO term: positive regulation of renal albumin absorption
Species: Sus scrofa
Database: Gene Ontology annotations
Description: Any process that activates or increases the frequency, rate or extent of renal albumin absorption.
Identifier: GO:2000534
Parent terms: is a positive regulation of multicellular organismal process; is a regulation of renal albumin absorption
Regulates: positively regulates renal albumin absorption
Aspect: biological process
Evidence codes: IEA electronic annotation

Genes annotated directly (1):
- ADIPOQ (adiponectin, C1Q and collagen domain containing): involved in, IEA
